Organism: Homo sapiens
Source: RegNetwork

Targets (163):
ACACA, ANKMY2, ANKRD28, ARAF, ARHGAP5, ARL6IP5, ARMCX1, BAHD1, BBS10, CACNA1C, CADM2, CAPN11, CCDC22, CCN4, CD3G, CDH11, CGREF1, CHD8, CHP1, CHP2, COL16A1, CPNE1, CRY1, CSF2, CSRNP2,
CXCR5, CYP2E1, DCAF13P3, DDR2, DDX3X, DHRS11, EGLN2, EGR3, EHBP1L1, ELAVL4, EP300, ETV1, EVL, FAM181A, FAP, FBXO2, FBXW7, FGF12, FNTB, FOXB1, FRMPD2, FRMPD2B, FSIP1, GBA1, GJA5,
GLRX5, GPLD1, GSE1, GSK3B, HCRT, HOOK3, HOTAIRM1, HOXA2, HOXA5, HOXB5, HOXB6, ICAM1, ID2, IFNB1, IFNG, IL1RAPL1, IL2, IL9, INHBA, INO80B, INO80B-WBP1, IPO11, JAML, KCNK15, LCNL1,
LIFR, LIMA1, LIMS1, LINC00310, LINC02872, LINC02911, LITATS1, LOC646903, LRRC41, MAPK11, MAPK12, MAPK13, MAPK14, MED24, METTL4, MIR3650, MIR601, MOSMO, MST1L, MTMR4, NDRG4, NET1, NFRKB, NR2F2, NR3C2,
OR5H1, OR5H14, PAN3, PCBP2, PCDH12, PCDH9-AS2, PCDHB14, PCDHB7, PCDHB8, PCNX3, PIM1, PLEKHG3, PMCH, PPM1D, PPP1CB, PPP1R36, PPP3CA, PPP3CB, PPP3CC, PPP3R1, PPP3R2, PRKCA, PRMT8, PSMA8, PTGS2,
PTPRB, PURPL, RACK1, RGS16, RGS4, RUNX2, SAFB, SATB1, SCARNA11, SCFD1, SETD1B, SF3B3, SKIDA1, SLC26A7, SLC75A1, SMAD5-AS1, SMIM3, SNORD94, SNW1, SP1, SPI1, SYNPO2L, TAAR2, TAF11, TLR8,
TMCO1, TNF, TNFAIP1, TNIP2, TOM1, TRAPPC4, USO1, USP3, VIM, XRRA1, ZEB2-AS1, ZIC4, ZNF654

Regulator: NFATC1 (nuclear factor of activated T cells 1)
